Organism: Homo sapiens
Source: Harmonizome dataset DepMap CRISPR Gene Dependency
Set type: cell line
Association: gene-cell line associations by sensitivity of cell line to gene knockdown
Measurement: relative cell proliferation

Genes (1204):
TDO2, STARD6, LRRC63, ZNF501, NPY2R, CROT, CHL1, CHEK2, RFX4, WT1, BMP2, LIPJ, UBE2U, HMSD, SLC25A21, CYP4F12, ZFP62, NAP1L2, FCER1A, FGA, GINM1, C9orf153, DMTN, XKR9, DNMT3L,
METTL4, SPINT3, WFDC6, ERLN, TMEM171, INHBB, PDE6H, VLDLR, ZBTB32, ATP6V0D2, MTNAP1, IFT38, COX7A1, LMX1A, SPINT4, SEC14L2, NCOA2, RTL4, PPP1R9A, TAS2R30, DSG4, RAD18, IFIT1, OPRPN, TLR7,
AGA, SNX13, MTERF1, CYP3A43, TIMD4, TDRD12, KCNH5, SOX17, UGT2B15, RBM7, ZNF302, ENPP4, ZNF341, KCNA2, GANC, LRRC27, SLC1A1, ZNF560, HR, GRK4, ZMYM1, SPATA4, GLYATL2, PACRGL, UGT1A5,
PACRG, SPTLC3, AADAT, MAK, IGSF23, NDST4, STAU2, SYCP2L, ZCCHC3, FSIP1, VWC2L, ZNF844, ZNF714, SPEF2, NXNL1, TMEM176B, YIPF1, CCDC90B, SH3GL2, SH2D4A, ABCA6, SLC35B3, ZC2HC1B, AZI2, TC2N,
HMGB4, FGG, ANKIB1, EFHB, KLHL5, IFNA10, RFX3, CCNYL1, ATXN1L, DYDC2, DYNLT2, GLYATL1, GABRA1, PPP3CC, TENT2, TEX36, PAN3, PCDHGA2, PLEKHA8, TESK2, LPP, IFNA5, NR1D2, ATL1, RASAL3,
PIK3R3, RNFT1, HUNK, NMRK1, APOE, C1orf21, CCRL2, KIR3DL2, KCNA4, SNTG1, KTN1, BCLAF3, CEP164, PARP2, LZTFL1, CYP3A4, FFAR1, RGL4, ZNF45, IL7, PNMA2, HOMER1, DISP3, NEK5, CCR3,
PBX4, ERGIC2, CYP4F22, MARK1, ATOH8, CYP3A5, AADACL3, DCLK2, IPCEF1, ZNF165, FPGT, PGM2L1, ZNF230, KLHL2, ZNF585A, CBY2, FXYD3, KCNB2, CD9, CYLC1, PLEKHA3, ZFAND1, C1S, ENTREP1, HSPA12A,
RAB31, MAPK9, IL1A, CCDC169, CCNA1, CCNB3, LGALS13, PRR14L, ZNF713, CYP39A1, PGLYRP2, RALB, CYP4A11, GPR183, ADAM17, CAPZA3, ADAD1, TSPAN12, IGLL5, MTMR2, SPOCK3, ABHD17B, BST1, UNC13A, CCNJ,
ZFYVE16, TENT5D, MICU2, TSTD2, ABCB4, ERP44, A2ML1, TDRKH, ZNF708, LNX2, ZNF607, STX3, POU4F2, SCPEP1, DDX60, UPK1A, PSG5, METTL9, FNBP1, KISS1, ZNF792, ZNF682, CD22, APOC2, RGS13,
TMEM138, XKR3, LRRC72, TMEM192, JARID2, KRTAP27-1, PROKR2, MCMDC2, SACK1B, TNFSF13, PAGE4, SCN3A, ENAH, ZIC1, USP46, CACNG2, PPP2R1B, CNGA1, ZNF506, ANKRA2, ARID5B, SPRED1, TMCO2, RASA1, ZNF585B,
SUMF1, RALBP1, SIRPD, PDE6D, CMYA5, GRIA2, KCNAB3, TRMT11, OTOR, AHSG, ZNF345, MDGA2, FBXO25, ZNF296, RNF122, CXCL9, SMCO1, SCRG1, PCDHGB2, GSTA5, GADL1, RUNDC3B, FAM220A, WFDC13, LRCH4,
GALK2, SKAP2, ACP7, GLDC, RBAK, KDM4E, CSTA, CD1A, IFT88, MTMR8, CMTM7, ZKSCAN2, MC4R, GLG1, TAS2R20, COL5A1, CACNG3, RELCH, AZGP1, ZNF354A, RAB41, PPARGC1A, ELMOD1, TNFRSF10C, CPA6,
ATP5MJ, MINDY3, NCEH1, DSEL, NEK4, SERPINB1, PDZD4, CLTCL1, ZNF675, C5orf22, ABCA10, AIDA, RANBP9, TMEFF2, DSC2, TAS2R10, PEG3, DAPK2, TOB1, TRIM14, RECQL5, AKR1C2, PKDCC, CCDC172, KLHL24,
PIK3R1, RBM45, HPN, PCGF5, ARHGAP6, PSG11, HSPB6, SETMAR, CYP2A6, GABRA4, TGFB2, KLHL9, SLC28A2, FAM9B, TMEM250, MAP2K4, CDKL5, PI15, ATXN3L, PRM1, IQCB1, RAD51AP2, SOX30, SNX6, CASP3,
GIN1, NRXN1, HTR3E, COL16A1, SDR16C5, PLA2G4C, MOS, CD180, NREP, PKNOX2, SH3BGRL, FSHR, DNAAF6, SHC3, FUNDC2, LITAF, LYPD4, SLIT2, SH3RF1, ZNF90, MATN4, RMDN2, PPM1N, PMFBP1, DESI2,
FOXA3, SPEM2, TASL, MX1, MS4A14, TTC3, HYKK, BMP6, SNTN, NAP1L4, PCOLCE2, DAZL, SLC7A9, CD300LD, BAG4, ACSM4, TRAPPC6B, MYH4, EHHADH, CFAP221, VNN2, BARX2, GDF1, TAS2R42, JAK3,
CEACAM8, RANBP17, SUSD4, ZNF101, LZIC, DMGDH, PLCL2, STPG1, RRH, IL37, OSBPL8, TMEM232, PRR19, ZNF223, RNF212, FAABTP, LPGAT1, AMZ2, PAIP1, NMI, CCDC170, AGO4, YIPF4, NOSTRIN, LIPF,
TMPRSS6, SERTAD3, INPP5B, FAM91A1, PITPNC1, KCNN1, NXF3, ZBTB10, CCNE1, GCK, ZNF14, TMEM128, APOL1, TMEM42, PTAFR, LGALS4, ZNF347, DIRAS3, TTLL6, TRPC5, ZNF540, CRP, POLR1D, PAX8, CYSLTR2,
ZNF225, CLTRN, GSTM2, CALR3, IL15, ZNF570, APOC1, GRAMD2B, SAXO2, PCDHA8, TINAG, RGS7BP, PCDHGB1, TAAR1, MLC1, FAM186A, RASAL2, STKLD1, CFH, ZNF366, MS4A13, FKBP5, ATXN7L2, PEAK1, UBE2D1,
STK38L, STIM2, JAKMIP3, CATSPERT, DLK1, LYSMD4, SELENOP, IFRD1, PARD3, ZNF100, ZNF454, ISM1, ZNF99, MOGAT3, MPIG6B, DYDC1, FEZ1, SLC5A5, ABCA8, CIB3, C2orf15, ZNF782, PXK, ZNF112, ANKRD50,
EPHA2, HYAL4, CT83, ELAC1, PAPPA, ABRACL, DCAF6, GLRA3, NT5C3A, TLR8, CDK14, FBXL4, CNGA3, ACOT6, FAM234A, KCNIP4, ZNF140, RAB4B, MTERF2, GRM5, NOTCH3, ZNF664, LRRC8C, LARGE1, COCH,
TNFSF12, SGCD, GYG1, ZFP30, COL28A1, SYTL2, IL36B, CEACAM5, SCARF1, UBR2, MTHFS, ZBTB8B, DDX60L, TMEM45A, TBC1D7, HSP90AA1, PMEPA1, IL1RAPL2, TPH1, NPVF, NCAM2, PCMTD1, PSG6, MALT1, THAP2,
SLITRK4, DPYSL3, USP30, FRMD1, SMPD3, GLRA2, FLRT3, CCDC148, DEFB136, MAGEB1, TRIM60, CNTN1, MYNN, F5, NXPE4, APLP1, RAD52, PRSS22, ANKRD23, CEP126, FAM216B, SERPINB9, TMEM81, HACE1, TAS2R7,
FBXO16, ADAM29, SEC14L6, ZFP14, GH1, PRR16, SNX1, HCN4, PROK1, CEACAM4, ABCB11, LRFN3, ZSCAN25, UNC5C, C4BPB, LRP6, ADCY9, GLRX, KCTD15, LMOD1, ITGA8, PAIP2, SLC39A12, ARL15, MAP4K4,
AMOT, PANK1, STMN2, GRIK1, ANKRD1, LUZP4, SLC25A35, IFNG, MUCL3, FCER2, ANKRD31, HYDIN, KERA, GPRASP1, CPLX2, MYH8, ZNF669, RNF17, TRIM59, GBP4, RAB2A, ASB5, SCGB2A1, IL36R, TMPRSS4,
RSAD2, TERB2, DCLRE1A, CLXN, PAK4, RFC1, DHCR24, PRKN, SYCP1, BZW2, INSYN1, SCGB2B2, CST8, MUL1, HTR1E, PLPP4, FABP3, KCNJ14, VSTM2B, CILP, ZNF184, CETN2, MIXL1, ATP7B, ADA,
NDUFS4, CFI, CEP19, LUC7L, PLEKHF2, IL23R, MAGEB17, TMEM68, SEMA3D, PCOLCE, GSDMA, OOSP2, BBS12, HARBI1, TAS2R8, CALB1, RPS6KA4, ZNF594, HOXB5, RRAS2, SLC49A4, SPATA17, SPMIP9, SH2D1B, ANKRD34B,
PVALB, TSGA10, ARB2A, KRT14, FBXO6, ECHDC1, ZSCAN23, PCDHGA9, LYPLAL1, C8A, SCG3, GPR21, ADCK1, TMC3, TTC8, ERBB3, LRFN1, ERO1B, VAT1L, KRTAP9-1, ERCC6L2, SLC9C2, RNF182, AQP9, KIF25,
ICOSLG, THBS4, ZDHHC4, BCO2, TEK, TIGD4, CPNE8, DYRK1B, KCNA10, SLC25A40, LAYN, EIF4E1B, HRG, UEVLD, CA1, PPP3R1, SYT2, ZNF235, PDC, AHNAK, UBXN10, L3MBTL1, CIMAP3, SGIP1, IL22RA1,
CLDN8, EHD3, PPID, MRGPRX3, ZNF212, PNLIP, VPS33B, ZPBP, ABCB5, HAPLN1, CPLANE2, SIRT2, GPR149, CCDC30, TRIM72, AEN, ZNF568, ARL13A, USP31, GRAMD1A, RORC, FAS, STEAP2, ANGPT1, RFESD,
GTF2A1L, SDCCAG8, CYFIP1, ZNF730, FAM81B, ZBP1, FAM20C, ERG28, FMR1, INPP5J, WWP1, IFNE, BDKRB1, ITGB4, CDADC1, PCDHGB3, TEKT3, FKBP15, LEMD3, CLEC9A, PDLIM5, SCAF1, CHRNB3, CFAP69, MYH11,
CD200R1L, RAB27A, ADAM28, GLP2R, CFAP95, RDX, SUCLA2, BCL7C, NEXN, GHR, GNPDA2, SFTPA1, KLF17, FAM161A, MCF2, ARMH1, MB, METTL6, CALCR, PIKFYVE, MGMT, SHOC1, FSD1L, DSC3, LGI3,
PHF20L1, SPAM1, ALDH3A2, PIWIL1, SLC12A8, PLPPR1, AOAH, DYNC2LI1, IL16, BLTP3B, CPXCR1, LIN28B, CLK4, HERPUD2, LIN28A, MT4, SANBR, PIAS2, CCDC91, GUCA1C, MAP3K7CL, PIWIL3, SLC34A2, TSLP, MAB21L1,
ZNF559, NUDT9, KLHL41, FABP2, CCNE2, COL13A1, PDE4B, PIF1, TAS2R39, APOH, KRT12, SERTAD4, SPIC, SARAF, CLCN6, KLRD1, CFL2, GABARAP, TOM1L2, ANKS1B, NKAIN2, WDR88, BTBD18, RESF1, SUN5,
ZNF91, RGS7, SCN1B, ST18, UBE2B, COL11A1, PPT1, ARPC1A, SCIN, GPR37, CEP85, CYP1B1, FBXL20, NELL2, ZNF780A, KIF2B, VWA5B2, POMT1, SPANXN3, R3HCC1L, SUGP2, DLG1, KCNQ2, EFNB2, GALNT18,
CGAS, ENTHD1, ALX3, ZNF267, GARNL3, SNTA1, PLVAP, NTRK2, CSNK2A2, PCDHGA6, A3GALT2, PVR, DEDD2, NRG4, ACRV1, GPR155, RGS16, SERPINA11, C1QA, ZNF879, SLCO1C1, CCDC152, ZNF529, APLN, ZBTB8A,
PAK1, IFT57, MTFMT, SHH, RCOR1, STAT1, PDZRN4, GK2, HEMGN, ANKMY2, PCDHA2, SPINK9, TMEM38B, SOCS5, NDUFA7, TFPI, ZFP36L2, SLC35D2, IL2RA, MVB12A, ZNF654, SLC22A10, CLCN1, ATRNL1, SEC14L4,
CTXN2, NXPE2, SPCS1, PER1, FFAR2, SEC22A, RPRD1A, PREX2, CITED4, ANTKMT, PLS3, UBE2E2, GABRA2, ARL5B, TFCP2L1, PAN2, PARP8, NCKAP5L, TIMP3, CELSR1, VASP, ATF2, FBXO32, RGS20, LRRC19,
BABAM1, MSANTD4, VPS4B, NLK, CEACAM7, LIPK, LY96, MAPK10, LRMDA, PLEKHB2, C12orf75, ZSCAN4, PPL, CADM4, CREB3L4, BPIFA3, PHF11, CYTH1, RAPGEF2, PPP3CB, PLA2G5, AIMP1, C5orf52, LRRC36, SCNN1G,
PSG3, OBSL1, KBTBD8, PCBD1, SMOC2, VCAN, ZNF395, TMEM147, HOXB4, TNFRSF19, CRBN, RHBDL2, ARHGEF33, KCNJ13, STK32A, TSPAN3, FAM110A, ELOVL7, MIPOL1, DYM, ARMC3, SPMIP3, ANO10, ASB17, MAGEA10,
DENND5B, PNPLA4, LINGO2, SLC13A3, KRTAP29-1, C9orf72, KRTAP11-1, EPHB4, BOLA3, ATP13A1, MORC3, RTKN2, IMPA1, TNFRSF10B, ZNF383, PRODH, DCAF10, RLN1, GUCY2D, CLEC7A, BPIFC, RAD9B, ZC2HC1C, PIGB, SELENOK,
GLTPD2, RHOXF1, GDI1, DCAF17, DEPP1, PCSK5, HMOX1, FAM170B, ZDHHC15, APC, TEX12, CNTN5, HIGD1A, ARMCX1, SENP5, CCDC70, SLC44A4, METTL15, FAM47B, TGDS, CD59, IL18, CLVS1, FZD3, RIMOC1,
ATP7A, BRS3, ABHD10, ADAM2, HIPK4, CRH, PPM1M, TBC1D9, PDE3B, SCGB1D4, SHTN1, CASKIN1, TRUB1, EFHC2, CABP5, PLEKHG2, YME1L1, ZFAND5, RIDA, PNPLA8, WDR41, EML2, IRS4, FKBP8, APBB1,
CCR1, RAB3C, CEBPA, CCNF, ANKRD46, QPCTL, TBC1D8B, ANKRD27, DDX50, TAS2R46, F13A1, S100B, KRTAP19-1, OSCP1, RBP7, UBAP2L, ZFAND2A, CNBD1, RAB39B, IFNA8, MEOX2, ABCA5, OSTN, ARPP19, CRY1,
IRAG1, HES7, UCMA, CEACAM21, AGBL1, C22orf42, CXorf38, CFAP58, SH2D1A, MRPL30, POF1B, FKBP7, ACOT13, CLIP4, EIF1B, FAM133A, ZNF180, NRN1, MAP3K3, RAB40AL, CSNK2A1, HOXA9, SEC22C, TMEM45B, PCDHB15,
CCDC93, CASD1, ZHX3, SERPINA6, ARPP21, LRRC4C, ATP6V1G3, TMEM71, FNDC7, PJVK, RMND5A, TEDDM1, TMEM178A, EFEMP1, WSB1, NIBAN1, CEP89, C11orf16, ZNF430, HIBADH, DEPDC7, PCDHGC4, ICA1, DNAJC12, RAB3IL1,
ACBD7, ZNF575, THSD4, MAPT, ZSCAN20, ZNF81, TTLL7, KRT5, PPIL6, WDR17, TCEAL1, CAB39, SERPIND1, STK33, ADD3, MYF6, MAEL, H4C7, SPATA9, PRAME, DGCR2, PGK2, SYCE1L, CCL20, SIN3B,
NIT2, ZNF362, PPP1R37, ACKR4, KLF2, NFIB, ATAD1, CEACAM6, CYP4F11, ARPC5, DDI2, ZNF420, CEBPG, OTUD6B, SLC43A3, CHFR, C11orf68, WFDC10A, NCCRP1, APOOL, ENTPD7, RELN, H1-2, MOSPD3, SULT6B1,
ASAH1, MITD1, AGL, CHCHD7

Gene set: MFE280
Endometrial Carcinoma cell line (Cancer Dependency Map)
Link: https://depmap.org/portal/cell_line/ACH-000192
